Organism: Rattus norvegicus
Source: PathWhiz, Enrichment Map gene sets
Note: members projected from human orthologs

Genes (19):
Acat2, Fdps, Sc5d, Ebp, Lss, Soat1, Idi1, Sqle, Hsd17b7, Cyp51, Tm7sf2, Lipa, Pmvk, Fdft1, Hmgcr, Mvd, Ggps1, Dhcr24, Msmo1

Pathway: Risedronate Action Pathway
Identifier: PW000272
